GO term: thyrotropin-releasing hormone activity
Species: Bos taurus
Database: Gene Ontology annotations
Description: The action characteristic of thyrotropin-releasing hormone (TRH), a hormone released by the mammalian hypothalamus into the hypophyseal-portal circulation in response to neural and/or chemical stimuli. Upon receptor binding, TRH increases the secretion of thyroid-stimulating hormone by the anterior pituitary.
Identifier: GO:0008437
Synonyms: thyrotropin releasing hormone activity; TRH activity
Parent terms: is a hormone activity
Aspect: molecular function
Evidence codes: IEA electronic annotation

Genes annotated directly (1):
- TRH (thyrotropin releasing hormone): enables, IEA
